GO term: tRNA thio-modification
Species: Schizosaccharomyces pombe
Database: Gene Ontology annotations
Description: The addition a sulfur atom to a nucleotide in a tRNA molecule.
Identifier: GO:0034227
Synonyms: tRNA thiolation
Parent terms: is a tRNA modification
Child terms with annotated genes: tRNA wobble position uridine thiolation (7); mitochondrial tRNA thio-modification (2)
Aspect: biological process
Evidence codes: IEA electronic annotation; ISS sequence or structural similarity

Genes annotated directly (4):
- ctu1 (cytosolic thiouridylase subunit Ctu1): involved in, IEA; ISS
- ctu2 (cytosolic thiouridylase subunit Ctu2): involved in, IEA
- uba42 (thiosulfate sulfurtransferase): involved in, IEA
- urm1 (ubiquitin-like protein modifier Urm1): involved in, IEA

Further genes annotated to more specific terms (3):
tum1, nfs1, slm3
